Organism: Mus musculus
Source: MSigDB 2026.2.Mm, GO molecular function

Members (17):
Atxn3 Brcc3 Brcc3dc Cyld Desi2 Otud4 Otud5 Psmd14 Stambp Stambpl1 Tnfaip3 Usp14 Usp27x Usp53 Usp54 Usp8 Usp9x

Gene set: GOMF_K63_LINKED_DEUBIQUITINASE_ACTIVITY
K63-linked deubiquitinase activity
Exact source: GO:0061578
